Organism: Mus musculus
Source: Gene Ontology annotations
Aspect: biological process
Evidence codes: IDA direct assay; IEA electronic annotation; IGI genetic interaction; IMP mutant phenotype; ISS sequence or structural similarity

Genes annotated directly (11):
- Chrnb2 (cholinergic receptor nicotinic beta 2 subunit): acts upstream of or within, IGI with Chrnb4 (occurs in iris muscle) PMID:10531434 | involved in, IEA
- Myh11: acts upstream of or within, IMP PMID:10854329; IDA (occurs in detrusor muscle of bladder) PMID:11715025; IMP (occurs in detrusor muscle of bladder) PMID:12562924 | involved in, ISS; IEA
- Fkbp1b (FK506 binding protein 1b): acts upstream of or within, IMP PMID:14592808
- Apbb1 (amyloid beta precursor protein binding family B member 1): involved in, IMP PMID:25757569
- Chrnb4 (cholinergic receptor, nicotinic, beta polypeptide 4): acts upstream of or within, IGI with Chrnb2 (occurs in iris muscle) PMID:10531434 | involved in, IEA
- Apbb2 (amyloid beta precursor protein binding family B member 2): involved in, IMP PMID:25757569
- Mylk (myosin, light polypeptide kinase): involved in, IMP PMID:18586037
- Tpcn2 (two pore segment channel 2): involved in, IMP PMID:20547763
- Cacna1c (calcium channel, voltage-dependent, L type, alpha 1C subunit): acts upstream of or within, IMP (occurs in intestine smooth muscle) PMID:16636102
- Chrm3 (cholinergic receptor, muscarinic 3, cardiac): acts upstream of or within, IMP PMID:10944224
- Pde4d (phosphodiesterase 4D, cAMP specific): acts upstream of or within, IMP PMID:14519662

Genes annotated directly: involved in, IEA (5):
Bdkrb2, Htr1d, Htr2b, Htr7, Rock2

Shown not to apply (1):
- Pde4b (phosphodiesterase 4B, cAMP specific): acts upstream of or within, IMP PMID:14519662

Further genes annotated to more specific terms (42):
- Agt (angiotensinogen)
- Edn1 (endothelin 1)
- Tacr2 (tachykinin receptor 2)
- Drd2 (dopamine receptor D2)
- Atp2b4 (ATPase, Ca++ transporting, plasma membrane 4)
- Scnn1b (sodium channel, nonvoltage-gated 1 beta)
- Neurog1 (neurogenin 1)
- Htr2a (5-hydroxytryptamine (serotonin) receptor 2A)
- Slc8a1 (solute carrier family 8 (sodium/calcium exchanger), member 1)
- Edn2 (endothelin 2)
- Tifab (TRAF-interacting protein with forkhead-associated domain, family member B)
- Fam3a (FAM3 metabolism regulating signaling molecule A)
- Sulf2 (sulfatase 2)
- Ednra (endothelin receptor type A)
- Dlg1 (discs large MAGUK scaffold protein 1)
- Tshz3 (teashirt zinc finger family member 3)
- Smpd3 (sphingomyelin phosphodiesterase 3, neutral)
- Grip2 (glutamate receptor interacting protein 2)
- Drd1 (dopamine receptor D1)
- Trpv1 (transient receptor potential cation channel, subfamily V, member 1)
- Ednrb (endothelin receptor type B)
- Kcnma1 (potassium large conductance calcium-activated channel, subfamily M, alpha member 1)
- Cd38 (CD38 antigen)
- Comp (cartilage oligomeric matrix protein)
- Myl9 (myosin, light polypeptide 9, regulatory)
- P2rx3 (purinergic receptor P2X, ligand-gated ion channel, 3)
- Pla2g6 (phospholipase A2, group VI)
- Rap1gds1 (RAP1, GTP-GDP dissociation stimulator 1)
- P2rx2 (purinergic receptor P2X, ligand-gated ion channel, 2)
- Gdnf (glial cell line derived neurotrophic factor)
- Scn11a (sodium channel, voltage-gated, type XI, alpha)
- Acta2
- Ptger3 (prostaglandin E receptor 3 (subtype EP3))
- Edn3 (endothelin 3)
- Sstr2 (somatostatin receptor 2)
- Mkks (McKusick-Kaufman syndrome)
- Cacna1g (calcium channel, voltage-dependent, T type, alpha 1G subunit)
- Bbs2 (Bardet-Biedl syndrome 2)
- Trpa1 (transient receptor potential cation channel, subfamily A, member 1)
- Npy1r (neuropeptide Y receptor Y1)
- Tacr1 (tachykinin receptor 1)
- Sulf1 (sulfatase 1)

GO term: smooth muscle contraction
A process in which force is generated within smooth muscle tissue, resulting in a change in muscle geometry. Force generation involves a chemo-mechanical energy conversion step that is carried out by the actin/myosin complex activity, which generates force through ATP hydrolysis. Smooth muscle differs from striated muscle in the much higher actin/myosin ratio, the absence of conspicuous sarcomeres and the ability to contract to a much smaller fraction of its resting length.
Identifier: GO:0006939
Synonyms: visceral muscle contraction
Parent terms: is a muscle contraction
Child terms with annotated genes: tonic smooth muscle contraction (14); phasic smooth muscle contraction (22); vascular associated smooth muscle contraction (20); gastro-intestinal system smooth muscle contraction (7); urinary tract smooth muscle contraction (13); uterine smooth muscle contraction (1); small intestine smooth muscle contraction (1)
